# GOBP_REGULATION_OF_MUSCLE_SYSTEM_PROCESS

Organism: Mus musculus
Source: MSigDB 2026.2.Mm, GO biological process

regulation of muscle system process

Members (290):
Twf1, Tnnt3, Atp1a2, Neurog1, Smtn, Atp1b1, Ccn2, Jund, Pin1, Tnni3, Srl, Irag1, Npnt, Nkx2-5, Casq1, Utrn, Myh7, Ppara, Slc25a4, Adora2b, Gstm7, Igfbp5, Rrad, Cacna1s, Hamp,
Calm1, Stub1, Hdac4, Trim63, Fkbp1b, Gata5, Tnni3k, Mymk, Rnf207, Myh7b, Gja5, Lmna, Gnas, Il10ra, Mylk, Ece1, Gper1, Adora1, Mylk2, Ptger2, Casq2, Map2k1, Ptgs2, Calm2, Ccn4,
Calm3, Adrb1, Spx, Igf1, Ddx39b, Ank2, Lck, Foxo3, Adra2a, Errfi1, G6pd2, Adcy10, Tnnt1, Camk2g, Tacr1, Rangrf, Tnfrsf1b, Fkbp1a, Pin1rt1, Trpc3, Glrx3, Prkca, Cacng1, Tmem38a, Mtor,
Bin1, Ghsr, Adrb3, Mef2c, Tifab, Nr3c1, Ucn, Parp2, Zdhhc21, Dsc2, Akap1, Ada, Cacnb2, Adgrd1, Flt1, Gsk3a, Trpm4, Hamp2, Dbn1, Rhoa, Chga, Dmpk, Kcnma1, Chrm3, Trip10,
Calca, Anxa6, Mtpn, Cav1, Pparg, Adk, Yy1, Pde9a, Notch1, Jup, Dsp, Oga, G6pdx, Gsk3b, Nr4a3, Mrgprd, Akap6, Tead1, Adra1a, Hsp90aa1, Rgs2, Stc1, Edn2, Prkd1, Tmem38b,
Gucy1a1, Dlg1, Nmu, Sumo1, Pde4b, Cacna1h, Tomm70a, Tacr2, Arhgap42, Kcnj2, Kit, Mrtfa, Ctnna3, Kcnn4, F2r, Adra2c, Foxo1, Oxt, Scn10a, Cdk9, Parp1, Oxgr1, Sphk1, Ptgs1, Hand2,
Atp2b1, Ttn, Slc9a1, Chrna3, C3, Cartpt, Calcrl, Gsto1, Tnfrsf1a, Smad7, Mef2a, Nppa, Smad4, Selenon, Tnnc1, Hcn4, Tnnc2, Pi16, Sirt1, Ptk2, Cmya5, Gtf2ird2, Myog, Ryr1, Setd3,
Fgf13, Nfatc3, Mlip, Slc8a3, Rem1, Agrn, Atp2a1, Cav3, Mstn, Gsn, Pde5a, Pak1, Ace2, Dock4, Myocd, Kcna1, Nol3, Prkag3, Strit1, Ins2, Scn4a, Edn1, Oxtr, Nfatc1, Pde4d,
Srf, Becn1, Shc1, Ep300, Abcc8, Jarid2, Dock5, Ctdp1, Foxp1, Bmp10, Tbxa2r, Adrb2, Cers1, Myl3, Chrm2, Arg2, Scn5a, Sln, Rbm10, Eno1, P2rx4, Smad3, Pawr, Gtf2ird1, Mir448,
Fdps, Rock1, Grcc10, Nr4a1, Abat, Ptger4, Sod1, Aif1, Agt, Npr3, Tnnt2, Adra2b, Cacnb1, Ehd3, Nos3, Edn3, Ptafr, Slc8a1, Sri, Trpv4, Klf4, Camk2d, Kbtbd13, Ryr2, Tacr3,
Atp2a2, Gtf2i, Kcnq1, Pln, Ghrl, Il10, Acacb, Htr7, Ppp3ca, Dmd, Tnni1, Itga2, Prok2, P2rx1, Zc3h12a, Chrnb4, Atp1a1, Adra1b, Fbxo32, Lmcd1, Rgs4, Rock2, Ptger3, Actn3, Ins1,
Cald1, Cacna1c, Grk2, Atp2b4, Fxyd1, Calhm5, Hrc, Zfp418, Akap9, Prkg1, Gata4, Dag1, Pkp2, Cttn, Dsg2

Exact source: GO:0090257
